1-butanol biosynthetic process
Escherichia coli K-12, Gene Ontology annotations

The chemical reactions and pathways resulting in the formation of 1-butanol, an alkyl primary alcohol with the formula C4H10O.

Identifier: GO:0071271
Synonyms: 1-butanol anabolism; 1-butanol biosynthesis; 1-butanol formation; 1-butanol synthesis; butan-1-ol biosynthetic process
Parent terms: is a primary alcohol biosynthetic process; is a fatty alcohol biosynthetic process
Aspect: biological process
Evidence codes: IMP mutant phenotype

Genes annotated directly (2):
- ydiO (putative acyl-CoA dehydrogenase YdiO): involved in, IMP PMID:21832992
- yqeF (putative acyltransferase): involved in, IMP PMID:21832992
